Organism: Homo sapiens
Source: KEA3, STRING library
Content: functional partners from STRING

Associated proteins (1309):
A1BG-AS1, AAMDC, AANAT, ABCB9, ABHD16B, ABHD17A, ABL1, ABL2, ABTB1, ACACA, ACACB, ACRBP, ACSBG1, ACSBG2, ACSL3, ACSL4, ACTL10, ACTRT1, ACVR1, ACVR1B, ACVR1C, ACVR2A, ACVR2B, ACVRL1, ADAM18,
ADAM2, ADAT3, ADCK5, AHI1, AIF1, AIF1L, AK2, AK3, AK4, AK7, AK8, AK9, AKAP3, AKAP4, AKR7A2, AKT1, AKT2, AKT3, ALK, ALX3, AMBRA1, AMHR2, AMN1, ANAPC2, ANK1,
ANK2, ANK3, ANKAR, ANKDD1A, ANKDD1B, ANKEF1, ANKFY1, ANKHD1, ANKK1, ANKLE1, ANKMY2, ANKRA2, ANKRD1, ANKRD10, ANKRD16, ANKRD17, ANKRD18A, ANKRD18B, ANKRD2, ANKRD20A1, ANKRD20A2P, ANKRD20A3P, ANKRD20A4P, ANKRD22, ANKRD23,
ANKRD24, ANKRD26, ANKRD27, ANKRD28, ANKRD29, ANKRD30A, ANKRD30B, ANKRD30BL, ANKRD35, ANKRD36, ANKRD36B, ANKRD36C, ANKRD37, ANKRD39, ANKRD42, ANKRD44, ANKRD46, ANKRD49, ANKRD50, ANKRD52, ANKRD53, ANKRD54, ANKRD55, ANKRD6, ANKRD60,
ANKRD61, ANKRD62, ANKRD63, ANKRD65, ANKRD66, ANKRD7, ANKRD9, ANKS1A, ANKS1B, ANKS3, ANKS4B, ANKS6, ARAF, ARF1, ARF3, ARF4, ARF5, ARF6, ARHGAP10, ARHGAP26, ARHGAP42, ARL1, ARL10, ARL11, ARL13B,
ARL14, ARL15, ARL16, ARL17A, ARL17B, ARL3, ARL4A, ARL4C, ARL4D, ARL5A, ARL5B, ARL5C, ARL6, ARL8A, ARL8B, ARL9, ARRDC1, ARRDC2, ARRDC3, ARRDC4, ARRDC5, ASB1, ASB10, ASB11, ASB12,
ASB13, ASB14, ASB15, ASB16, ASB18, ASB2, ASB3, ASB4, ASB5, ASB6, ASB7, ASB8, ASB9, ASF1B, ASZ1, ATG4A, ATG4B, ATG4C, ATG4D, ATP10A, ATP10B, ATP10D, ATP11A, ATP11B, ATP11C,
ATP12A, ATP13A1, ATP1A1, ATP1A2, ATP1A3, ATP1A4, ATP2A1, ATP2A2, ATP2A3, ATP2C1, ATP2C2, ATP4A, ATP5F1EP2, ATP6V1A, ATP6V1E2, ATP8A1, ATP8A2, ATP8B1, ATP8B2, ATP8B3, ATP8B4, ATR, ATXN7, AURKA, AURKB,
AURKC, AXL, B3GNT3, B4GALT4, BARD1, BAZ1B, BCL3, BIRC6, BLK, BMP10, BMPR1A, BMPR1B, BMPR2, BMX, BOLA2, BOLA2B, BOLL, BRAF, BRDT, BRSK1, BRSK2, BRWD1, BTK, C12orf43, C6orf47,
CAB39, CAB39L, CABP1, CABP2, CABP4, CABP5, CABP7, CABYR, CACNB2, CALB1, CALB2, CALHM2, CALHM3, CALM1, CALM2, CALM3, CALML3, CALML4, CALML5, CALML6, CALN1, CALR3, CAMK1, CAMK1D, CAMK1G,
CAMK4, CAMKK1, CAMKK2, CAMKV, CASKIN1, CASKIN2, CAT, CATSPER1, CATSPER2, CATSPER3, CCDC144A, CCIN, CCNA1, CCNA2, CCNB1, CCNB2, CCNB3, CCNC, CCNE1, CCNE2, CCNF, CCNG1, CCNG2, CCNI, CCNI2,
CCNJL, CCNO, CCNP, CD9, CDC14A, CDC14B, CDC25A, CDC25B, CDC25C, CDC37, CDC42, CDC42BPA, CDC42BPB, CDC42BPG, CDK1, CDK10, CDK12, CDK13, CDK14, CDK15, CDK16, CDK17, CDK18, CDK2, CDK20,
CDK3, CDK4, CDK5, CDK6, CDK7, CDK9, CDKL1, CDKL4, CDKN2A, CDKN2B, CDKN2C, CDKN2D, CDKN3, CEBPA, CEBPB, CELF3, CEP97, CETN1, CETN2, CETN3, CFAP52, CHEK1, CHEK2, CHP1, CHP2,
CHRAC1, CHRNB4, CHUK, CIB1, CIB2, CIB3, CIB4, CILP2, CIRBP, CIT, CLXN, CNBD2, CNGA3, CNTRL, CORO1B, CPE, CPEB3, CPLANE2, CRISP1, CSK, CSNK1D, CSNK1G3, CSNK2A1, CSNK2A2, CSNK2A3,
CSTF2, CTRB1, CTTNBP2, CTU1, CYCS, CYP19A1, DAPK2, DAPK3, DAZL, DCAF11, DDX25, DEFB126, DERL1, DHRS11, DICER1, DIRAS1, DIRAS2, DIRAS3, DLD, DLX3, DMPK, DNAAF1, DNAAF11, DNAH1, DNAJA1,
DNAJA2, DNAJA4, DNAJB1, DNAJB13, DNAJB4, DNAJB7, DNAJC10, DNAJC17, DNAJC27, DNAJC5, DNAJC5B, DNAJC6, DNAL1, DRC3, DRC4, DRC8, DROSHA, DSTYK, DUS2, DUSP1, DUSP10, DUSP12, DUSP13B, DUSP14, DUSP15,
DUSP16, DUSP18, DUSP19, DUSP2, DUSP21, DUSP22, DUSP23, DUSP26, DUSP28, DUSP29, DUSP3, DUSP4, DUSP5, DUSP6, DUSP7, DUSP8, DUSP9, DYNLL2, DYNLT3, EDF1, EEF1D, EEF2, EFCAB11, EFCAB13, EFCAB3,
EFCAB6, EFCAB7, EFCAB9, EFL1, EIF2AK1, EIF2AK4, EIF4B, EIF4H, ELOVL2, EMC1, EP300, EPHA1, EPHA10, EPHA2, EPHA3, EPHA4, EPHA5, EPHA6, EPHA7, EPHA8, EPHB1, EPHB2, EPHB3, EPHB4, EPHB6,
EPM2A, EPPIN, ERAS, ERBB3, ERN1, ERN2, ESPL1, ESPN, ESPNL, ESR2, EXOC6, EXOC6B, EXOC7, FAM117A, FAM174A, FANK1, FAU, FBXL12, FBXL13, FBXL14, FBXL15, FBXL16, FBXL17, FBXL19, FBXL22,
FBXL3, FBXL4, FBXL6, FBXL7, FBXL9P, FBXO39, FBXO42, FBXO43, FEM1A, FEM1B, FEM1C, FER, FES, FGFBP2, FGFRL1, FGR, FKBP10, FLCN, FOXA1, FOXA2, FOXA3, FOXD4, FOXD4L1, FOXF1, FOXL2,
FOXO4, FOXP1, FOXP3, FRK, FYN, GABPB1, GABPB2, GAK, GALT, GAPDHS, GAPVD1, GAS7, GATAD2A, GEM, GGN, GJD3, GK2, GLI4, GLT8D1, GMIP, GOPC, GPD1, GPD1L, GPI, GPN2,
GRID2IP, GRTP1, GSK3A, GSK3B, GSTM1, GUCA1A, GUCA1B, GUCA1C, H1-7, H2AC18, H2AC20, H2AC4, H2AC8, H2AX, H2BC21, H2BW1, H3C1, H6PD, HACE1, HAPLN4, HASPIN, HCK, HDAC1, HDAC10, HDAC11,
HDAC2, HDAC3, HDAC4, HDAC5, HDAC6, HDAC7, HDAC8, HDAC9, HIP1, HIP1R, HIPK4, HNRNPA0, HNRNPA1, HNRNPA1L2, HNRNPA2B1, HNRNPA3, HNRNPAB, HNRNPC, HNRNPCL1, HNRNPCL2, HNRNPD, HNRNPDL, HPCA, HPCAL1, HPCAL4,
HRAS, HSD17B7, HSF1, HSF2, HSF4, HSFX1, HSFX2, HSP90AA1, HSP90AB1, HSPA1A, HSPA1L, HSPA4, HSPA4L, HSPA8, HUS1, HUS1B, IGF1R, IKBKB, IKBKE, ILK, ILKAP, IMP4, INSL6, INSR, INSRR,
INVS, IRAK1, IRAK2, IRAK3, IRAK4, ISG15, ITGA3, ITK, IZUMO1, IZUMO1R, IZUMO2, IZUMO3, IZUMO4, JAK1, JAK2, JAK3, KANK1, KANK2, KANK3, KANK4, KCNIP1, KCNIP2, KCNIP3, KCNIP4, KDM2A,
KDM2B, KDM4A, KDM7A, KIDINS220, KIF12, KLF14, KLF16, KLHDC1, KLHDC10, KLHDC2, KLHDC9, KLHL10, KLHL17, KMT5A, KRAS, KRT6A, KSR1, KSR2, LCK, LIMK1, LIMK2, LMTK3, LONRF2, LPAR2, LRFN2,
LRFN4, LRGUK, LRRC23, LRRC43, LRRC46, LRRC49, LRRC56, LRRC61, LRRC9, LRRCC1, LRRIQ1, LRRIQ3, LRRK1, LRRK2, LTK, LUM, LYN, MALRD1, MAMDC4, MAP1LC3A, MAP2K1, MAP2K2, MAP2K3, MAP2K4, MAP2K5,
MAP2K6, MAP2K7, MAP3K1, MAP3K10, MAP3K11, MAP3K14, MAP3K19, MAP3K2, MAP3K20, MAP3K21, MAP3K3, MAP3K7, MAP3K7CL, MAP3K8, MAP3K9, MAPK1, MAPK10, MAPK11, MAPK12, MAPK13, MAPK14, MAPK15, MAPK3, MAPK4, MAPK6,
MAPK7, MAPK8, MAPK9, MAPKAPK2, MAST1, MATK, MAU2, MBP, MCM2, MCM8, MCM9, MEF2B, MERTK, MET, MIB1, MIB2, MLKL, MMEL1, MOK, MON1A, MON1B, MORN3, MOS, MPHOSPH8, MRAS,
MRM1, MRPL44, MSS51, MST1R, MTHFR, MTOR, MTPN, MUSK, MYL1, MYL10, MYL11, MYL12A, MYL12B, MYL2, MYL3, MYL4, MYL5, MYL6, MYL6B, MYL7, MYL9, MYLK2, MYLK4, MYO3A, MYO3B,
NACA2, NACC1, NAP1L1, NAP1L2, NAP1L3, NAP1L4, NAP1L5, NAP1L6P, NCALD, NCAN, NCS1, NDOR1, NDUFA13, NEK2, NEK3, NEK6, NEK7, NFKB1, NFKB2, NFKBIA, NFKBIB, NFKBID, NFKBIE, NFKBIZ, NFYC,
NKPD1, NLRP14, NME8, NMRAL1, NOS3, NPFF, NPR1, NR2C2AP, NRARP, NRAS, NRBP1, NRBP2, NT5DC2, NTRK1, NTRK2, NTRK3, NUDT12, NUP37, OASL, OAZ3, OCM, OCM2, ODF1, ODF2, OGFOD2,
OPHN1, OR2V1, OR2V2, OVGP1, OVOL1, OXSR1, PAAF1, PACRG, PAK1, PAK2, PAK3, PAK4, PAPOLB, PARP2, PASK, PBK, PBX4, PCDHA5, PCSK1N, PCSK4, PCSK9, PDIK1L, PDILT, PDP1, PDP2,
PDPK1, PHF2, PHF8, PHKG1, PHKG2, PHLPP2, PI4KA, PI4KB, PIDD1, PIK3C2A, PIK3C2B, PIK3C2G, PIK3C3, PIK3CA, PIK3CB, PIK3CD, PIK3CG, PIM1, PITPNM2, PIWIL1, PIWIL4, PKDCC, PKMYT1, PKN1, PKN2,
PKN3, PLAA, PLCZ1, PLRG1, PNCK, PNPLA6, PNPLA7, POLH, POLI, PP2D1, PPEF1, PPEF2, PPM1A, PPM1B, PPM1D, PPM1E, PPM1F, PPM1G, PPM1K, PPM1L, PPM1N, PPP1CA, PPP1CB, PPP1CC, PPP1R12A,
PPP1R12B, PPP1R12C, PPP1R16A, PPP1R16B, PPP1R27, PPP1R7, PPP2CA, PPP2CB, PPP2R2A, PPP2R2B, PPP2R2C, PPP2R2D, PPP2R5A, PPP2R5B, PPP2R5C, PPP2R5D, PPP2R5E, PPP3CA, PPP3CB, PPP3CC, PPP3R1, PPP3R2, PPP4C, PPP5C, PPP5D1P,
PPP6C, PPTC7, PRAMEF4, PRC1, PRDM9, PRKAB1, PRKAB2, PRKACA, PRKACB, PRKACG, PRKAG1, PRKAG2, PRKAG3, PRKAR1A, PRKAR1B, PRKAR2A, PRKAR2B, PRKCD, PRKCE, PRKCH, PRKCI, PRKCQ, PRKCZ, PRKDC, PRKG1,
PRKG2, PRKN, PRKX, PRM2, PRM3, PRNP, PRR22, PRSS37, PSKH1, PSKH2, PSMD10, PSRC1, PTEN, PTK6, PTK7, PTPDC1, PTPN7, PUDP, PVALB, RAB11A, RAB11B, RAB12, RAB14, RAB25, RAB2A,
RAB2B, RAB39A, RAB39B, RAB3IL1, RAB3IP, RAB42, RAB4A, RAB4B, RABEPK, RABGEF1, RABL2A, RABL2B, RAC1, RAC2, RAC3, RACK1, RAD1, RAD17, RAD21, RAD23A, RAD23B, RAD9A, RAD9B, RAF1, RAI14,
RALA, RALB, RALY, RALYL, RANGAP1, RAP1A, RAP1B, RAP2A, RAP2B, RAP2C, RASD1, RASD2, RASL10A, RASL10B, RASL11A, RASL11B, RASL12, RBM3, RBM34, RCVRN, REC8, REM1, REM2, RERG, RERGL,
RFXANK, RHBDL3, RHEB, RHEBL1, RHOA, RHOB, RHOBTB1, RHOBTB2, RHOBTB3, RHOC, RHOD, RHOF, RHOG, RHOH, RHOJ, RHOQ, RHOT1, RHOT2, RHOU, RHOV, RIMBP3, RIPK1, RIPK2, RIPK3, RIPK4,
RIT1, RIT2, RNASEL, RND1, RND2, RND3, RNF20, RNF212, RNF214, RNF40, ROCK1, ROCK2, ROPN1, ROR1, ROR2, ROS1, RPL31, RPS16, RPS6KB1, RPS6KB2, RPTOR, RRAD, RRAS, RRAS2, RRM2,
RRM2B, RSPH1, RXFP2, SBDS, SBK1, SBNO1, SBNO2, SCGN, SEMG1, SEMG2, SEPTIN12, SEPTIN3, SEPTIN4, SEPTIN7, SEPTIN9, SEZ6L, SFMBT1, SFN, SGK1, SGK2, SGK3, SH2B2, SH3PXD2A, SH3PXD2B, SHANK1,
SHANK2, SHBG, SLC12A5, SLC16A13, SLC26A8, SLC2A10, SLC2A12, SLC2A13, SLC2A6, SLC2A8, SLC9A5, SLC9A8, SLC9B2, SLF1, SLIRP, SMG1, SNCAIP, SNX1, SNX19, SNX2, SNX30, SNX4, SNX7, SNX8, SOD2,
SOHLH1, SOX13, SOX5, SOX6, SP6, SPA17, SPACA1, SPACA3, SPAG1, SPAG4, SPAG5, SPATA16, SPATA17, SPATA18, SPATA21, SPATA31E1, SPEF1, SPESP1, SPIN2A, SPIN2B, SPMIP6, SPO11, SRC, SRMS, SRPK1,
SRPK2, SRPK3, SRSF10, SRSF12, SSH1, SSH2, SSH3, SST, STK16, STK17A, STK17B, STK24, STK25, STK26, STK3, STK31, STK32A, STK32B, STK32C, STK35, STK38, STK38L, STK39, STK4, STRADA,
STRADB, STXBP1, STXBP2, STXBP3, STYX, STYXL1, STYXL2, SUGP1, SURF6, SYCP1, SYK, TAB1, TANC1, TANC2, TBC1D15, TBC1D2, TBC1D21, TBC1D2B, TBC1D30, TBK1, TBR1, TCF23, TCP11, TCP11X2, TEC,
TEKT2, TEKT5, TEN1-CDK3, TESC, TESK1, TESK2, TEX14, TEX15, TGFBR1, TGFBR2, TK1, TKTL1, TKTL2, TLE3, TM6SF2, TMEM102, TMF1, TNKS, TNKS2, TNNC1, TNNC2, TNNI3K, TNP1, TNS1, TNS2,
TNS3, TNS4, TONSL, TPGS1, TPTE, TPTE2, TRA2A, TRA2B, TRIM23, TRIM31, TRIP12, TRNAU1AP, TRPA1, TRRAP, TSACC, TSKS, TSSK3, TSSK4, TTC28, TTC7B, TXK, TXNDC2, TXNIP, TXNRD1, TYK2,
TYRO3, UACA, UBA1, UBA7, UBB, UBBP4, UBC, UBD, UBE2D3, UBL4A, UBL4B, UBQLNL, UBR1, UBR2, ULK3, ULK4, USH1G, USP32, USP6, VAC14, VARS1, VPS54, VRK1, VSNL1, WBP1L,
WDFY2, WDR12, WDR13, WDR27, WDR31, WDR38, WDR45, WDR45B, WDR49, WDR5, WDR59, WDR5B, WDR88, WDR90, WEE1, WEE2, WSB1, WSB2, XRCC6, XRN1, YES1, YJEFN3, YTHDF1, YTHDF2, YTHDF3,
YWHAB, YWHAE, YWHAG, YWHAH, YWHAQ, YWHAZ, ZAN, ZAP70, ZBTB12, ZBTB7B, ZCRB1, ZFAND3, ZFAND4, ZNF101, ZNF14, ZNF296, ZNF316, ZNF319, ZNF324B, ZNF496, ZNF524, ZNF536, ZNF628, ZNF653, ZNF668,
ZNF768, ZNF777, ZNF784, ZNF787, ZNF837, ZNF865, ZNHIT2, ZPBP2, ZSCAN31

Kinase: TSSK6 (testis specific serine kinase 6)
